Organism: Homo sapiens
Source: Enrichr library Rummagene transcription factors
Set type: gene sets mined from supplementary tables of open-access papers
Resource: https://rummagene.com/

Genes (1116):
AARD, AASS, ABCA1, ABCA3, ABCA4, ABCA5, ABCB11, ABCC4, ABCC6, ABCD1, ABO, ACAP1, ACHE, ACKR2, ACKR3, ACOX2, ACSL4, ACTA2, ACTBL2, ADAM22, ADAMTS1, ADAMTS13, ADAMTS16, ADAMTS5, ADAMTS9,
ADD2, ADGRA2, ADGRE1, ADGRL2, ADGRL3, ADM, ADM2, ADPRH, ADRA1D, ADRB1, AGAP2, AHNAK, AHNAK2, AKAP10, AKAP3, AKR1C1, AKR1C2, AKR1C3, AKR1C4, ALDH1A2, ALDH1L2, ALDH2, ALDH3A1, ALDH3A2, ALKBH5,
ALPG, ALPI, ALPP, AMIGO1, AMIGO2, AMOT, ANGPTL4, ANKHD1, ANKHD1-EIF4EBP3, ANKRD13A, ANKRD2, ANKRD65, ANXA9, AOC1, APOBEC3B, APOBEC3D, APOBEC3F, APOBEC3G, APOBEC3H, APOBR, APOL1, APOL2, APOL3, APOL4, APOL6,
ARHGAP23, ARHGAP30, ARHGAP31, ARHGEF37, ARID3A, ARL4A, ARVCF, ASRGL1, ASTN2, ATP10A, ATP13A4, ATP1A3, ATP1A4, ATP6V0A4, ATP6V1B1, ATPAF2, AXL, AZGP1, B3GALT4, B3GALT5, B9D1, BAG2, BAIAP3, BATF2, BBOX1,
BCAN, BCAS1, BCL2, BDH1, BDKRB2, BDNF, BEAN1, BICDL1, BIN1, BIRC3, BMF, BMP3, BMP7, BMP8A, BMP8B, BMX, BPIFA1, BPIFA2, BRSK1, BSPRY, C1S, C2CD4A, C4A, C4B, C4B_2,
CA8, CACHD1, CACNA1G, CACNA2D1, CACNB4, CACNG1, CADM4, CALB2, CAPN9, CASP14, CATSPERG, CAVIN1, CBLN3, CCDC136, CCDC33, CCDC69, CCDC80, CCL2, CCL5, CCSER1, CD22, CD274, CD36, CD38, CD7,
CD74, CD86, CDA, CDH11, CDH26, CDH5, CDKN1C, CEACAM1, CEACAM19, CEACAM21, CEACAM5, CEACAM6, CEACAM7, CECR2, CERKL, CES1, CES1P1, CES3, CFAP251, CFB, CFH, CHCHD10, CHODL, CHP2, CHRD,
CHRM3, CHST11, CLCA2, CLDN9, CLIC5, CLU, CMPK2, CNGA2, CNR1, CNTN1, CNTNAP1, CNTNAP2, COBL, COL13A1, COL17A1, COL3A1, COPS3, CORO6, COX6B2, CPA4, CPB1, CPLANE1, CPPED1, CPT1B, CPXM1,
CR2, CRACD, CRACR2A, CRACR2B, CREB3L1, CRIP2, CRISP3, CRISPLD1, CRISPLD2, CRPPA, CRYAB, CSF2RA, CSMD3, CSPG4, CSTA, CTSF, CTSS, CTTNBP2, CXCL10, CXCL16, CXXC4, CYFIP2, CYP1A1, CYP26A1, CYP2A13,
CYP2A6, CYP2A7, CYP2F1, CYP2F2P, CYP4B1, CYP8B1, CYSRT1, DAPK1, DAPK2, DCBLD1, DCLK1, DCLK2, DCST1, DCST2, DDX60, DEFB1, DENND2A, DENND2D, DENND3, DHCR7, DHRS2, DHX58, DIO2, DISC1, DKK1,
DLX3, DNAAF1, DNAAF11, DNAH1, DNAH10, DNAH2, DNAI4, DNAJA4, DNAJC22, DNHD1, DNM3, DOCK2, DRC3, DRD2, DRG2, DUSP6, DYNC1I1, EBF4, EDAR, EDIL3, EEPD1, EFR3B, EGF, EGFL6, ELAPOR1,
ELAPOR2, ELFN2, EMB, ENTPD8, ENTREP1, EPHA10, EPHA3, EPHB1, EPHX2, EPN2, ERP27, ESPN, ESR1, ETV5, EVC, EXOC3L1, EYA4, F2R, FADS1, FAM171A1, FAM171B, FAM174B, FAM181B, FAM216A, FAM228B,
FAM241A, FAR2, FASTKD1, FAT4, FAXDC2, FBN2, FBP2, FBXO4, FBXO6, FCGBP, FGB, FGD3, FGF1, FGF13, FGF19, FGFR3, FGFR4, FGL1, FHAD1, FHL1, FIZ1, FJX1, FLCN, FLII, FLRT2,
FMNL1, FMO3, FMO5, FOLR1, FOSL1, FOXF2, FOXI3, FOXO3, FOXP2, FRAS1, FRMPD3, FSIP2, FUT2, FUT2BP, FYB1, GAB2, GAB4, GABRQ, GAD1, GADD45G, GAL, GAL3ST4, GAMT, GARIN5A, GASK1A,
GASK1B, GATA2, GATA5, GBP1, GBP2, GBP3, GDPD5, GFPT2, GGT1, GGT2P, GGT3P, GGT5, GGTLC1, GGTLC2, GGTLC3, GID4, GJA1, GJA5, GJB2, GJB6, GLB1L2, GLDN, GLRX, GMPR, GNA14,
GNAI1, GNG4, GNGT1, GNMT, GPC3, GPR160, GPR3, GPR37L1, GPRC5A, GRAMD1B, GRAMD2A, GRB14, GRIK2, GRIN1, GSTA1, GSTA2, GSTA3, GSTA5, GTF2IRD2, GTF2IRD2B, GTF3A, GUCY1A1, GUCY1A2, HACD1, HAGHL,
HAS3, HECW2, HELZ2, HERC6, HES2, HES7, HEY1, HHEX, HIPK2, HLA-DMB, HLA-DOB, HLA-DQA1, HLA-DQA2, HLA-DRB1, HLA-DRB3, HLA-DRB4, HLA-DRB5, HLX, HMCN1, HMCN2, HMGN5, HMOX1, HOMER1, HOXA13, HOXB9,
HPGD, HPN, HRK, HSD17B4, HSH2D, HSPB8, HSPBP1, HTR3A, HYAL4, HYDIN, IDO1, IER3, IFI27, IFI27L1, IFI27L2, IFI35, IFI44, IFI44L, IFIH1, IFIT1, IFIT1B, IFIT2, IFIT3, IFITM10, IGF2BP1,
IGFBP3, IGFBP4, IGFBP7, IGIP, IL11, IL1R1, IL1RAP, IL1RN, IL33, ILDR1, INHA, INHBB, INSIG1, INSYN1, IQCN, IRF1, IRF7, IRF9, ISG15, ISOC2, ITGA1, ITGA4, ITGA7, ITGB3, ITIH4,
ITIH6, JAK3, JPH1, JPH2, KALRN, KAZALD1, KCNAB1, KCNB1, KCND2, KCNIP3, KCNJ14, KCNJ15, KCNJ2, KCNK2, KCNN2, KCNQ1, KCNQ3, KCNQ5, KCTD12, KIAA0319, KIAA0513, KIF12, KIRREL3, KLF4, KLHDC7A,
KLHL13, KLK6, KMO, KMT5C, KNDC1, KRT15, KRT16, KRT19, KRT4, KRT6A, KRT6B, KRT6C, KRT75, KRT8, KRT80, KSR2, L1CAM, LAMA3, LAMC3, LAMP3, LAPTM5, LARGE2, LBH, LBP, LDLRAD4,
LENG9, LGALS1, LGALS9, LGALS9B, LGALS9C, LHX1, LIMD2, LINGO1, LIPE, LLGL1, LMO2, LPAR6, LPCAT2, LRP1, LRP2, LRP8, LRRC26, LRRC37A, LRRC37A2, LRRC37A3, LRRC37B, LRRC46, LRRC75A, LRRC75B, LRRIQ3,
LTBP1, LYAR, LYPD1, LYPD2, LYPD5, LYRM9, MAB21L4, MACF1, MAF, MAGED1, MAGI2, MAMDC2, MAP1B, MAP2K3, MAPK11, MAPK8IP2, MARK1, MARVELD1, MATK, MB, MCC, MDFIC, MDGA1, MDK, MED9,
MEGF6, MEIS3, MEIS3P1, MEIS3P2, MELTF, MERTK, MESP2, MEST, MEX3B, MGAM, MGAM2, MGAT5B, MID2, MIEF2, MISP, MKRN2OS, MLPH, MLXIPL, MMEL1, MMP12, MMP14, MMP15, MMP2, MMP3, MMP7,
MPRIP, MT1X, MT2A, MUC1, MUC16, MUC2, MUC20, MUC4, MVB12B, MX1, MX2, MXRA8, MYCL, MYCLP1, MYO5B, MYO7B, MYT1, NALCN, NAT14, NAV3, NCF4, NCKAP5, NEBL, NEURL3, NFAM1,
NFASC, NFATC2, NFATC4, NFE2, NIPAL1, NKD2, NKX1-2, NLGN4X, NLGN4Y, NLRC5, NME1, NOD2, NOP16, NOS3, NPNT, NR1D1, NR2F1, NRARP, NRG2, NRP2, NT5M, NTN1, NTN5, NTNG2, NUTM2A,
NUTM2B, NUTM2D, NUTM2E, NUTM2F, NUTM2G, NWD2, NXNL2, OAS1, OAS2, OAS3, OASL, ODC1, OLIG2, OPLAH, OPRK1, OPTN, OSBPL7, OTULINL, OXTR, PACSIN1, PADI1, PADI2, PAPLN, PARD3B, PARP10,
PARP12, PARP14, PARP9, PAX6, PCBP3, PCDH18, PCDHAC1, PCDHB11, PCDHB12, PCOLCE2, PCSK5, PDCD1LG2, PDE10A, PDE1A, PDE4B, PDE5A, PDGFA, PDGFB, PDLIM3, PDSS1, PDZD4, PDZK1IP1, PEG10, PEMT, PGBD1,
PGBD2, PGBD5, PGC, PGPEP1, PHKG1, PHLDA1, PHLDA2, PID1, PIGR, PIK3IP1, PIP, PKD1L2, PKHD1, PKIA, PKIG, PLA2G4A, PLA2G4C, PLCG2, PLD6, PLEKHB1, PLEKHS1, PM20D2, PNPLA7, POLR3G, POPDC3,
POU5F1, POU5F1B, PPARG, PPARGC1A, PPAT, PPM1H, PPM1J, PPP1R12C, PPP1R9A, PPP2R2B, PPP6R1, PRDM1, PRDM8, PRKCA, PROCR, PROS1, PRPSAP2, PRR15L, PRR32, PRR36, PRSS12, PRSS23, PRSS27, PRUNE2, PSCA,
PSG1, PSG3, PSG4, PSG6, PSG7, PSG8, PSG9, PSMB10, PSMB9, PTAFR, PTCHD4, PTGER3, PTGES3L, PTGIS, PTGS1, PTGS2, PTHLH, PTPRH, PTPRQ, PTPRZ1, PUS7, PVRIG, QRFP, RADX, RAG1,
RAG2, RAI1, RALGPS1, RARB, RASD1, RASGEF1A, RASGEF1B, RASGRP3, RASL11A, RASL11B, RASSF9, RBPMS2, RDH10, RDH13, REEP1, RET, RFTN1, RGS2, RIBC1, RIGI, RIMKLA, RIMS1, RIN3, RIPOR2, RNASE1,
RNASE4, RND1, RNF128, RNF208, ROBO1, ROBO3, ROR1, RORC, ROS1, RPL22L1, RPL27, RPL28, RPP40, RPS15A, RSAD2, RSPH1, RTKN, RTL5, RTP4, RUNDC3A, RUNDC3B, RUSC2, S100A2, S100A3, S100A7,
S100A7A, S100A7P3, SAA1, SAA2, SACK1F, SAMD11, SAMD13, SAMD4A, SAMD9L, SARM1, SATB1, SAV1, SBK1, SCARF2, SCART1, SCD, SCN1B, SCNN1B, SCNN1G, SCUBE3, SDCBP2, SDR16C5, SECTM1, SELE, SEMA3A,
SEMA3B, SEMA3C, SEMA3D, SEMA5A, SERPINA1, SERPINA5, SERPINB1, SERPINB3, SERPINB4, SERPINE2, SERPING1, SERPINH1, SFMBT2, SFRP1, SGSM1, SH3GL3, SHC3, SHE, SHISA2, SHISAL1, SHMT1, SIPA1L2, SIX1, SKOR2, SLAMF7,
SLC15A2, SLC16A12, SLC16A4, SLC16A9, SLC22A4, SLC24A1, SLC25A15, SLC28A1, SLC28A3, SLC29A1, SLC29A3, SLC2A9, SLC35F3, SLC41A2, SLC47A1, SLC47A2, SLC4A11, SLC4A8, SLC5A1, SLC6A11, SLC6A14, SLC6A16, SLC6A17, SLFN11, SLFN13,
SLITRK6, SMARCA1, SMCR8, SMIM5, SMOC2, SMPD3, SNED1, SNRPG, SNRPGP15, SOBP, SORBS2, SOWAHA, SOX11, SOX4, SP5, SP6, SPAG17, SPINK8, SPNS2, SPP1, SREBF1, SRGAP1, SS18L2, ST6GALNAC1, ST6GALNAC2,
ST6GALNAC5, ST8SIA1, STARD4, STARD8, STAT5A, STK17B, STON2, STRA6, STX11, STXBP6, SULT1A1, SULT1A2, SULT1A3, SULT1A4, SULT1E1, SULT2B1, SUSD2, SYBU, SYCE2, SYNE2, SYNGR3, SYNPO2, SYP, SYTL2, SYTL3,
SYTL5, TACR1, TAGLN, TAP1, TBC1D4, TBX19, TBX3, TCHH, TCHHL1, TDRD9, TENM1, TERT, TFAP2B, TFPI2, TGFB1, TGFB3, TGFBR3, TGM1, TGM2, TGM5, THEM5, THSD1, THSD7A, TIMP2, TIMP3,
TIPE3, TLN2, TLR3, TMC1, TMC5, TMEM11, TMEM125, TMEM156, TMEM200A, TMEM231, TMEM238, TMEM45B, TMEM47, TMEM51, TMEM52, TMEM61, TMEM86A, TMEM86B, TMEM8B, TMOD1, TMOD2, TMPRSS2, TMPRSS3, TMPRSS4, TMPRSS5,
TNFAIP2, TNFAIP3, TNFRSF10A, TNFRSF10B, TNFRSF10C, TNFRSF10D, TNFSF10, TNFSF15, TNNT1, TNXA, TNXB, TOM1L2, TOP3A, TP53INP1, TP53INP2, TP73, TRAF3IP3, TRANK1, TRIM31, TRIML2, TRNP1, TRPM8, TRPV4, TSC22D3, TSPAN1,
TSPAN15, TSPAN2, TSPAN33, TSPAN8, TSPEAR, TTC21A, TTC24, TTC39A, TTC9, TTYH1, TUBAL3, TVP23B, TVP23C, TVP23C-CDRT4, TWIST1, TWIST2, TXNIP, UBA7, UBAP1L, UBE2L6, UBE2S, UBXN10, UCP2, UGT2B10, UGT2B11,
UGT2B15, UGT2B17, UGT2B28, UGT2B4, UGT2B7, ULBP1, ULBP2, ULBP3, URI1, USP18, USP41P, VEPH1, VSIR, VSNL1, VTCN1, VWA5B2, WASF3, WDR17, WDR86, WFDC3, WNT2B, WNT4, WNT5A, WNT5B, XAF1,
XYLT1, YPEL1, ZBTB7C, ZFHX3, ZG16, ZIC5, ZMYND15, ZNF117, ZNF221, ZNF284, ZNF382, ZNF385C, ZNF462, ZNF469, ZNF486, ZNF490, ZNF493, ZNF506, ZNF524, ZNF579, ZNF595, ZNF600, ZNF628, ZNF648, ZNF679,
ZNF708, ZNF716, ZNF718, ZNF722, ZNF726, ZNF728, ZNF732, ZNF735, ZNF750, ZNF784, ZNF804A, ZNF865, ZNF880, ZNF90, ZNFX1, ZSWIM5

Set: PMC10353540-Table 1.xlsx-HCC1954 AR Vs HCC1954 A-ID AR
Study: PMC10353540
